Organism: Homo sapiens
Source: Harmonizome dataset GeneRIF Biological Term Annotations
Set type: biological term
Association: gene-biological term associations from literature-supported statements describing functions of genes
Measurement: association by literature curation

Genes (14):
- SLC6A4 (solute carrier family 6 member 4)
- BDNF (brain derived neurotrophic factor)
- CNR2 (cannabinoid receptor 2)
- GABRA2 (gamma-aminobutyric acid type A receptor subunit alpha2)
- DRD4 (dopamine receptor D4)
- AKT1 (AKT serine/threonine kinase 1)
- CCL11 (C-C motif chemokine ligand 11)
- SLC6A3 (solute carrier family 6 member 3)
- DRD2 (dopamine receptor D2)
- CNR1 (cannabinoid receptor 1)
- CHRNA7 (cholinergic receptor nicotinic alpha 7 subunit)
- HCRT (hypocretin neuropeptide precursor)
- ADGRL4 (adhesion G protein-coupled receptor L4)
- COMT (catechol-O-methyltransferase)

Gene list: cannabis
